PD242186
Homo sapiens, Probes & Drugs

Targets (4):
- ADORA1 (adenosine A1 receptor): cellular pActivity 8.74
- ADORA2A (adenosine A2a receptor): cellular pActivity 9.4
- ADORA2B (adenosine A2b receptor): cellular pActivity 8.3
- ADORA3 (adenosine A3 receptor): cellular pActivity 8.03
